Gene list: hgf
Organism: Homo sapiens
Source: Harmonizome dataset GeneRIF Biological Term Annotations
Set type: biological term
Association: gene-biological term associations from literature-supported statements describing functions of genes
Measurement: association by literature curation

Genes (146):
- ADAM10 (ADAM metallopeptidase domain 10)
- ADAM17 (ADAM metallopeptidase domain 17)
- AKT1 (AKT serine/threonine kinase 1)
- ANGPT2 (angiopoietin 2)
- ANKS1B (ankyrin repeat and sterile alpha motif domain containing 1B)
- APC (APC regulator of Wnt signaling pathway)
- AR (androgen receptor)
- ARF6 (ARF GTPase 6)
- ARHGEF4 (Rho guanine nucleotide exchange factor 4)
- BCL2 (BCL2 apoptosis regulator)
- BIRC5 (baculoviral IAP repeat containing 5)
- BMP7 (bone morphogenetic protein 7)
- BMPR1B (bone morphogenetic protein receptor type 1B)
- BMPR2 (bone morphogenetic protein receptor type 2)
- C3 (complement C3)
- CCL2 (C-C motif chemokine ligand 2)
- CD40LG (CD40 ligand)
- CD44 (CD44 molecule (IN blood group))
- CDH1 (cadherin 1)
- CDKN1A (cyclin dependent kinase inhibitor 1A)
- CDKN1B (cyclin dependent kinase inhibitor 1B)
- CDKN2A (cyclin dependent kinase inhibitor 2A)
- CFTR (CF transmembrane conductance regulator)
- CLIP1 (CAP-Gly domain containing linker protein 1)
- CNKSR3 (CNKSR family member 3)
- COL3A1 (collagen type III alpha 1 chain)
- CRK (CRK proto-oncogene, adaptor protein)
- CSF1 (colony stimulating factor 1)
- CXCL12 (C-X-C motif chemokine ligand 12)
- CXCL8 (C-X-C motif chemokine ligand 8)
- CXCR4 (C-X-C motif chemokine receptor 4)
- CYP19A1 (cytochrome P450 family 19 subfamily A member 1)
- DLL4 (delta like canonical Notch ligand 4)
- EGF (epidermal growth factor)
- EGFR (epidermal growth factor receptor)
- EGR1 (early growth response 1)
- ERBB2 (erb-b2 receptor tyrosine kinase 2)
- EREG (epiregulin)
- ETS1 (ETS proto-oncogene 1, transcription factor)
- EZR (ezrin)
- FAS (Fas cell surface death receptor)
- FGF2 (fibroblast growth factor 2)
- FGF7 (fibroblast growth factor 7)
- FLT3LG (fms related receptor tyrosine kinase 3 ligand)
- FPR2 (formyl peptide receptor 2)
- FSCN1 (fascin actin-bundling protein 1)
- FURIN (furin, paired basic amino acid cleaving enzyme)
- GAB1 (GRB2 associated binding protein 1)
- GINGF3 (gingival fibromatosis, hereditary, 3)
- GRP (gastrin releasing peptide)
- HEY2 (hes related family bHLH transcription factor with YRPW motif 2)
- HGF (hepatocyte growth factor)
- HGFAC (HGF activator)
- HIF1A (hypoxia inducible factor 1 subunit alpha)
- HLX (H2.0 like homeobox)
- HMGB1 (high mobility group box 1)
- HPN (hepsin)
- HPSE (heparanase)
- ID1 (inhibitor of DNA binding 1)
- IGF1 (insulin like growth factor 1)
- IGF1R (insulin like growth factor 1 receptor)
- IL11 (interleukin 11)
- IL1RN (interleukin 1 receptor antagonist)
- IL32 (interleukin 32)
- IL6 (interleukin 6)
- IPCEF1 (interaction protein for cytohesin exchange factors 1)
- ITGA2 (integrin subunit alpha 2)
- ITGB1 (integrin subunit beta 1)
- ITGB2 (integrin subunit beta 2)
- ITGB4 (integrin subunit beta 4)
- JUN (Jun proto-oncogene, AP-1 transcription factor subunit)
- JUNB (JunB proto-oncogene, AP-1 transcription factor subunit)
- KIF5B (kinesin family member 5B)
- KITLG (KIT ligand)
- KLF4 (KLF transcription factor 4)
- KLF6 (KLF transcription factor 6)
- KRAS (KRas proto-oncogene, GTPase)
- LIF (LIF interleukin 6 family cytokine)
- LUM (lumican)
- MACC1 (MET transcriptional regulator MACC1)
- MAPK1 (mitogen-activated protein kinase 1)
- MAPK14 (mitogen-activated protein kinase 14)
- MAPK8 (mitogen-activated protein kinase 8)
- MET (MET proto-oncogene, receptor tyrosine kinase)
- MIR199A1 (microRNA 199a-1)
- MIR200C (microRNA 200c)
- MIR27B (microRNA 27b)
- MIR519C (microRNA 519c)
- MMP1 (matrix metallopeptidase 1)
- MMP3 (matrix metallopeptidase 3)
- MMP7 (matrix metallopeptidase 7)
- MMP8 (matrix metallopeptidase 8)
- MMP9 (matrix metallopeptidase 9)
- MYD88 (MYD88 innate immune signal transduction adaptor)
- NFKB1 (nuclear factor kappa B subunit 1)
- NFYC (nuclear transcription factor Y subunit gamma)
- NOTCH1 (notch receptor 1)
- NOTCH3 (notch receptor 3)
- NOX1 (NADPH oxidase 1)
- NOX4 (NADPH oxidase 4)
- PAK1 (p21 (RAC1) activated kinase 1)
- PAK2 (p21 (RAC1) activated kinase 2)
- PAK6 (p21 (RAC1) activated kinase 6)
- PDGFA (platelet derived growth factor subunit A)
- PDGFB (platelet derived growth factor subunit B)
- PGF (placental growth factor)
- PIK3CA (phosphatidylinositol-4,5-bisphosphate 3-kinase catalytic subunit alpha)
- PIK3CG (phosphatidylinositol-4,5-bisphosphate 3-kinase catalytic subunit gamma)
- PLAU (plasminogen activator, urokinase)
- PLG (plasminogen)
- PRKCB (protein kinase C beta)
- PRKCZ (protein kinase C zeta)
- PROM1 (prominin 1)
- PTGS2 (prostaglandin-endoperoxide synthase 2)
- PXN (paxillin)
- RELA (RELA proto-oncogene, NF-kB subunit)
- RGMB (repulsive guidance molecule BMP co-receptor b)
- S1PR1 (sphingosine-1-phosphate receptor 1)
- S1PR2 (sphingosine-1-phosphate receptor 2)
- S1PR3 (sphingosine-1-phosphate receptor 3)
- SDC1 (syndecan 1)
- SERPINE1 (serpin family E member 1)
- SHC1 (SHC adaptor protein 1)
- SKIL (SKI like proto-oncogene)
- SLC2A4 (solute carrier family 2 member 4)
- SMAD2 (SMAD family member 2)
- SMYD3 (SET and MYND domain containing 3)
- SNAI1 (snail family transcriptional repressor 1)
- SP1 (Sp1 transcription factor)
- SPINT1 (serine peptidase inhibitor, Kunitz type 1)
- SPINT2 (serine peptidase inhibitor, Kunitz type 2)
- SPP1 (secreted phosphoprotein 1)
- SRC (SRC proto-oncogene, non-receptor tyrosine kinase)
- ST14 (ST14 transmembrane serine protease matriptase)
- STAT3 (signal transducer and activator of transcription 3)
- TGFB1 (transforming growth factor beta 1)
- TGIF1 (TGFB induced factor homeobox 1)
- THBS1 (thrombospondin 1)
- TICAM2 (TIR domain containing adaptor molecule 2)
- TIMP1 (TIMP metallopeptidase inhibitor 1)
- TLR4 (toll like receptor 4)
- TNF (tumor necrosis factor)
- TP53 (tumor protein p53)
- VEGFA (vascular endothelial growth factor A)
- WASF2 (WASP family member 2)
- XIAP (X-linked inhibitor of apoptosis)
